Organism: Candida albicans SC5314
Source: Gene Ontology annotations
Aspect: cellular component
Evidence codes: IBA biological aspect of ancestor; IEA electronic annotation; IMP mutant phenotype; ISO sequence orthology

Genes annotated directly (5):
- CAALFM_C108890CA: part of, ISO PMID:17956975; IBA
- C2_04070C_A: part of, ISO PMID:17956975
- CAALFM_C101850CA (uncharacterized protein): part of, IEA
- YSF3: part of, IMP PMID:41105619; IBA
- CAALFM_C305540CA (uncharacterized protein): part of, IEA

Genes annotated directly: part of, IEA; IBA (6):
- CAALFM_C401280CA (uncharacterized protein)
- SMB1
- SMD2 (mRNA splicing protein)
- SMD3 (mRNA splicing protein)
- SME1
- SMX2

Genes annotated directly: part of, IBA (9):
CAALFM_C104120CA, CAALFM_C206790WA, CAALFM_C300660WA, CAALFM_C403150WA, CAALFM_C603910CA, CAALFM_CR10060WA, LEA1, PRP11, SMD1

GO term: U2 snRNP
A ribonucleoprotein complex that contains small nuclear RNA U2, a heptameric ring of Sm proteins, as well as several proteins that are unique to the U2 snRNP, most of which remain associated with the U2 snRNA both while the U2 snRNP is free or assembled into a series of spliceosomal complexes.
Identifier: GO:0005686
Synonyms: snRNP U2
Parent terms: is a spliceosomal snRNP complex
